Organism: Homo sapiens
Source: Harmonizome dataset HMDB Metabolites of Enzymes
Set type: metabolite
Association: protein-metabolite associations by manual literature curation
Measurement: association by literature curation

Genes (34):
- APOA1 (apolipoprotein A1)
- APOA4 (apolipoprotein A4)
- APOA5 (apolipoprotein A5)
- APOB (apolipoprotein B)
- APOC3 (apolipoprotein C3)
- APOE (apolipoprotein E)
- CD36 (CD36 molecule (CD36 blood group))
- CEL (carboxyl ester lipase)
- CES1 (carboxylesterase 1)
- CETP (cholesteryl ester transfer protein)
- CPT1A (carnitine palmitoyltransferase 1A)
- CPT1B (carnitine palmitoyltransferase 1B)
- CPT2 (carnitine palmitoyltransferase 2)
- DGAT1 (diacylglycerol O-acyltransferase 1)
- DGAT2 (diacylglycerol O-acyltransferase 2)
- LIPA (lipase A, lysosomal acid type)
- LIPC (lipase C, hepatic type)
- LIPE (lipase E, hormone sensitive type)
- LIPF (lipase F, gastric type)
- LIPG (lipase G, endothelial type)
- LPL (lipoprotein lipase)
- MGLL (monoglyceride lipase)
- MOGAT1 (monoacylglycerol O-acyltransferase 1)
- MOGAT2 (monoacylglycerol O-acyltransferase 2)
- MOGAT3 (monoacylglycerol O-acyltransferase 3)
- MTTP (microsomal triglyceride transfer protein)
- P4HB (prolyl 4-hydroxylase subunit beta)
- PLB1 (phospholipase B1)
- PNLIP (pancreatic lipase)
- PNLIPRP1 (pancreatic lipase related protein 1)
- PNLIPRP2 (pancreatic lipase related protein 2 (gene/pseudogene))
- PNPLA3 (patatin like domain 3, 1-acylglycerol-3-phosphate O-acyltransferase)
- PNPLA4 (patatin like domain 4, phospholipase and triacylglycerol lipase)
- SLC27A1 (solute carrier family 27 member 1)

Gene list: TG(20:3n6/o-18:0/22:5(4Z,7Z,10Z,13Z,16Z))
Link: http://www.hmdb.ca/metabolites/HMDB54005
